TG(18:0/18:2(9Z,12Z)/20:0)[iso6]
Homo sapiens, Harmonizome dataset HMDB Metabolites of Enzymes

Link: http://www.hmdb.ca/metabolites/HMDB05409
Set type: metabolite
Association: protein-metabolite associations by manual literature curation
Measurement: association by literature curation

Genes (30):
CEL LIPA PNPLA4 MOGAT3 LIPE CES1 PNLIPRP2 MOGAT1 LIPF DGAT2 PNLIP P4HB PNPLA3 LIPG CPT1B DGAT1 PLB1 MGLL MTTP LIPC CPT1A PLIN4 PNLIPRP1 PNPLA2 CPT2
LPL GPAT3 PNLIPRP3 APOC2 MOGAT2
